# Lack of skin elasticity

Organism: Homo sapiens
Source: Enrichr library DisGeNET
Set type: genes associated with a disease
Resource: https://www.disgenet.org

Genes (18):
- ABCA12 (ATP binding cassette subfamily A member 12)
- ADAMTSL2 (ADAMTS like 2)
- ALOX12B (arachidonate 12-lipoxygenase, 12R type)
- ALOXE3 (arachidonate epidermal lipoxygenase 3)
- CYP4F22 (cytochrome P450 family 4 subfamily F member 22)
- FBN1 (fibrillin 1)
- GNPTAB (N-acetylglucosamine-1-phosphate transferase subunits alpha and beta)
- HRAS (HRas proto-oncogene, GTPase)
- LIPN (lipase family member N)
- LMNA (lamin A/C)
- NIPAL4 (NIPA like domain containing 4)
- PHGDH (phosphoglycerate dehydrogenase)
- POLD1 (DNA polymerase delta 1, catalytic subunit)
- PSAT1 (phosphoserine aminotransferase 1)
- SULT2B1 (sulfotransferase family 2B member 1)
- TGM1 (transglutaminase 1)
- WRN (WRN RecQ like helicase)
- ZMPSTE24 (zinc metallopeptidase STE24)
